GO term: L-glutamate catabolic process
Species: Candida albicans SC5314
Database: Gene Ontology annotations
Description: The chemical reactions and pathways resulting in the breakdown of L-glutamate.
Identifier: GO:0006538
Synonyms: glutamate breakdown; glutamate catabolism; glutamate degradation; glutamic acid catabolic process; glutamic acid catabolism
Parent terms: is a glutamate metabolic process; is a amino acid catabolic process; is a dicarboxylic acid catabolic process; is a proteinogenic amino acid catabolic process
Aspect: biological process
Evidence codes: IBA biological aspect of ancestor

Genes annotated directly (2):
- GDH2 (glutamate dehydrogenase (NAD(+))): involved in, IBA
- GAD1 (glutamate decarboxylase): involved in, IBA
